Organism: Mus musculus
Source: Enrichr library MGI Mammalian Phenotype 2017
Set type: genes associated with a phenotype

Genes (23):
Edar, Nfic, Satb2, Amelx, Pitx2, Ift88, Fam20c, Adamts2, Evc, Eda, Postn, Pax9, Pou1f1, Sostdc1, Runx2, Bmp7, Ngfr, Rps6ka3, Wnt10a, Enam, Ostm1, Fam20a, Grem2

Set: MP:0002689 abnormal molar morphology
